negative regulation of lipoprotein metabolic process
Canis lupus familiaris, Gene Ontology annotations

Any process that stops, prevents, or reduces the frequency, rate or extent of the chemical reactions and pathways involving lipoproteins, any conjugated, water-soluble protein in which the nonprotein group consists of a lipid or lipids.

Identifier: GO:0050748
Synonyms: down regulation of lipoprotein metabolic process; down-regulation of lipoprotein metabolic process; downregulation of lipoprotein metabolic process; negative regulation of lipoprotein metabolism
Parent terms: is a regulation of lipoprotein metabolic process; is a negative regulation of protein metabolic process
Regulates: negatively regulates lipoprotein metabolic process
Child terms with annotated genes: negative regulation of lipoprotein oxidation (1)
Aspect: biological process
Evidence codes: IEA electronic annotation

Genes annotated directly (1):
- ITGAV (integrin subunit alpha V): involved in, IEA

Further genes annotated to more specific terms (1):
APOD
